# LTF (lactotransferrin)

Organism: Homo sapiens
Source: ChEA3 tissue library, colon
Content: genes co-expressed with the factor in samples of this tissue

Co-expressed genes (300):
PLA2G2D, CXCL13, CD79A, CR2, TNFRSF13C, FDCSP, IL21R, SIT1, CD22, SLC9A9, VPREB3, LTA, TCL1A, CCL19, IGHV4-39, PAX5, TMEM131L, IGLV3-27, MZB1, ADGRG5, CD27, IL2RG, RP11-615J4.4, BANK1, IGHV3-60,
PTPRCAP, TRBV20-1, CD40, ZG16B, PDCD1, POU2F2, MS4A1, IGLV9-49, TLR1, RAC2, IGLC6, CYBC1, IRAG2, FCRL3, CH17-60O17.7, TIGIT, IGKV1-33, NAPSB, THY1, CD3E, MAP4K1, TRBV3-1, CR1, CD19, IGKV1D-16,
CD79B, C3AR1, SLAMF1, TRAF6P1, TNFRSF4, PPIAP1, PTPN7, RPL21P123, RP11-91K8.4, P2RY10, RP3-417G15.1, ZBP1, TXNDC11, APOBEC3D, RP11-533F5.2, GIMAP1, RP11-481E4.1, SIRPG, DNASE2, RP11-524O24.2, CRTAM, TRBV5-4, CXCR5, LAG3, CD38,
BACH2, SP140, CD180, IL16, AIF1, PDZK1IP1, IGKV2D-40, TMEM35B, CLEC17A, FCRLA, RP13-88F20.1, ABI3, TRBV2, IGKV2-4, SLAMF6, IFI27L2, TLR10, GAPDHP63, SNX29P2, IGKV3-11, WIPF1, IGLV3-25, TCIRG1, CTSK, NACAP2,
CD5, TRAV13-1, SSR4, FOXS1, IGHV5-78, NCR3, TIMD4, KCNA3, GLRX, BLNK, STAP1, IGKV1-9, IGKV1-8, NAP1L2, PIP4P2, PTGDS, HLA-F, IGKV1-27, SPOCK2, RPL21P109, IGKV1-17, SIGLEC12, MMP9, MARCHF1, CD28,
SEMA4A, CTB-50L17.14, CD247, LRG1, IGLV3-22, IGKV1-37, PRR13P3, RP11-297L17.6, LAPTM5, RP11-365O16.5, WNT1, IL15RA, TRBV5-5, CXCR3, RHOH, SRPRA, FAM86KP, IL10RA, IGHV1OR15-1, RP11-294C11.4, SERPING1, IGKV2D-26, MEI1, MCUB, BLK,
CCR6, MUC1, AGTRAP, HLA-DMB, C8orf88, RP11-92K2.2, INPP5D, SNX29, CD72, TRAF3IP3, RP4-576H24.4, IGKV6D-21, RPL12P4, PI3, KRT8P7, IGKV3D-7, CD82, SDR39U1, IGKV3-20, IGHV5-51, GGA2, FCER2, POLR3GL, TMC8, TTC7A,
APOL2, CD7, NUS1P3, HIC1, ADPGK, CPNE5, TLR9, YWHAEP5, ADORA2A, FCER1G, UBA3, RP11-731J8.1, TOR3A, DTX1, GAPDHP58, NXPE2P1, RUFY4, SLA, IGKV3D-15, SLC66A3, FTH1P3, RAB7B, EIF4EP5, CLVS1, LRTM1,
PSMB10, AC096664.1, GAPDHP40, BHLHE22, RP11-261C10.7, CD37, RPL5P23, RPL29P33, IGLV3-16, DOK3, LSP1, SERPINB8, CTSC, PKMP5, KEL, VCAM1, P2RX5, NLRC3, CD68, HAVCR2, BTK, RFTN1, SETSIP, TPT1P2, IKBKB,
C2, SEL1L3, RP11-336N8.2, CD53, IKZF3, ALOX5AP, RP11-214N16.2, MFAP4, PPIB, SIGLEC7, CTC-484M2.1, SRD5A3, IFFO1, POMC, TYROBP, IGKV3-7, APLNR, IL31RA, ISG20, DEFA3, CTSH, ATP6V1F, HCST, IGKV1D-17, POTEKP,
GAPDHP21, IGHV3-53, TRAV8-6, IGHV4-61, UCP2, IL2RB, LTC4S, IGHV1OR16-1, IGLV7-35, ECRG4, TMEM92, SHISA5, DEFA1B, CD2, CCL7, CTD-2302E22.1, RETN, KRT17P8, IL12RB1, CYLD, SMAP2, SCPEP1, SELPLG, RP1-273G13.2, RP11-4M23.4,
SELENOM, HSPA8P5, RPL4P2, SLC2A13P1, RP11-61F5.1, PLSCR1, DEFB4A, MEF2B, ST6GAL1, RP11-655B23.1, JAK3, ABHD14A, SASH3, CCL2, SLC25A5P9, IL9R, KRT8P43, SLC25A5P2, CCL11, GZMB, CD52, FTH1P10, FMOD, PVRIG, RP1-107N3.2
